Organism: Homo sapiens
Source: GenCC gene-disease validity submissions

Genes (1):
- POLR3A (RNA polymerase III subunit A): definitive (autosomal recessive, Illumina) PMID:21855841 PMID:22855961; supportive (autosomal recessive, Orphanet) PMID:21855841 PMID:22855961

Disease: odontoleukodystrophy
Identifier: MONDO:0019177
